chemical compound accumulation: decreased (1-phosphatidyl-1D-myo-inositol 4-phosphate)
Saccharomyces cerevisiae S288C, Saccharomyces Genome Database phenotype annotations

Parent terms: is a chemical compound accumulation: decreased

Genes whose perturbation gives this phenotype (5):
- EFR3 (Efr3p): conditional, classical genetics PMID:19075114
- FAB1 (1-phosphatidylinositol-3-phosphate 5-kinase): null, classical genetics, hyperosmotic shock (0.9 M NaCl), 50% decrease relative to wt PMID:9763421
- PIK1 (1-phosphatidylinositol 4-kinase): conditional, classical genetics, elevated temperature (37°C) PMID:10567405; conditional, classical genetics, permissive temperature (26°C) PMID:10930462; conditional, classical genetics, elevated temperature (38°C), 43% reduction relative to wt PMID:15574876; 1 more
- SAC1 (phosphatidylinositol-3-phosphatase SAC1): unspecified, classical genetics PMID:11792713
- STT4 (1-phosphatidylinositol 4-kinase STT4): conditional, classical genetics, elevated temperature (38°C) PMID:10930462; conditional, classical genetics, permissive temperature (30°C), decreased density of PtdIns(4)P in the undifferentiated flat area of the plasma membrane cytoplasmic PMID:34052862
